GO term: regulation of post-embryonic development
Species: Arabidopsis thaliana
Database: Gene Ontology annotations
Description: Any process that modulates the frequency, rate or extent of post-embryonic development. Post-embryonic development is defined as the process whose specific outcome is the progression of the organism over time, from the completion of embryonic development to the mature structure.
Identifier: GO:0048580
Parent terms: is a regulation of multicellular organismal development
Regulates: regulates post-embryonic development
Child terms with annotated genes: regulation of flower development (172); regulation of photomorphogenesis (42); regulation of vegetative phase change (6); negative regulation of post-embryonic development (122); positive regulation of post-embryonic development (94); regulation of nematode larval development (3); regulation of seed development (29); regulation of thermomorphogenesis (4); regulation of seedling development (114); regulation of stomatal complex development (17); regulation of post-embryonic root development (37)
Aspect: biological process
Further genes annotated only to more specific terms: 414
Evidence codes: IEA electronic annotation

Genes annotated directly: involved in, IEA (4):
- CRY1 (cryptochrome 1)
- CRY2 (cryptochrome 2)
- ELF6 (Zinc finger (C2H2 type) family protein / transcription factor jumonji (jmj) family protein)
- REF6 (relative of early flowering 6)
